microRNA set: tRNA-specific adenosine-34 deaminase activity (GO:0052717)
Species: Homo sapiens
Database: miEAA, GO Annotations indirect mature

microRNAs (48):
hsa-miR-519d-3p, hsa-miR-302d-3p, hsa-miR-574-5p, hsa-miR-373-3p, hsa-miR-520b-3p, hsa-miR-8485, hsa-miR-302b-3p, hsa-miR-20a-5p, hsa-miR-147a, hsa-miR-526b-3p, hsa-miR-302e, hsa-miR-520d-3p, hsa-miR-302a-3p, hsa-miR-520c-3p, hsa-miR-4735-5p, hsa-miR-6867-5p, hsa-miR-17-5p, hsa-miR-375-3p, hsa-miR-548t-3p, hsa-miR-211-5p, hsa-miR-204-5p, hsa-miR-20b-5p, hsa-miR-6818-5p, hsa-miR-106b-5p, hsa-miR-623,
hsa-miR-223-5p, hsa-miR-6083, hsa-miR-520a-3p, hsa-miR-93-5p, hsa-miR-548ap-3p, hsa-miR-106a-5p, hsa-miR-520e-3p, hsa-miR-8068, hsa-miR-6505-3p, hsa-miR-1277-5p, hsa-miR-302c-3p, hsa-miR-372-3p, hsa-miR-5006-3p, hsa-miR-190a-3p, hsa-miR-5010-3p, hsa-miR-4755-5p, hsa-miR-548aa, hsa-miR-548az-5p, hsa-miR-5011-5p, hsa-miR-4799-5p, hsa-miR-6739-3p, hsa-miR-642b-5p, hsa-miR-548t-5p
